Organism: Homo sapiens
Source: Harmonizome dataset COSMIC Cell Line Gene CNV Profiles
Set type: cell line
Association: gene-cell line associations by copy number variation of gene across cell lines
Measurement: copy number variation by microarray

High copy number (137):
- NME8 (NME/NM23 family member 8)
- SFRP4 (secreted frizzled related protein 4)
- STARD3NL (STARD3 N-terminal like)
- EPDR1 (ependymin related 1)
- GPR141 (G protein-coupled receptor 141)
- HECW1 (HECT, C2 and WW domain containing E3 ubiquitin protein ligase 1)
- BLVRA (biliverdin reductase A)
- URGCP (upregulator of cell proliferation)
- AMPH (amphiphysin)
- SEPTIN7 (septin 7)
- YKT6 (YKT6 vesicular SNARE protein)
- URGCP-MRPS24 (URGCP-MRPS24 readthrough)
- C7orf25 (chromosome 7 open reading frame 25)
- SNHG15 (small nucleolar RNA host gene 15)
- STK17A (serine/threonine kinase 17a)
- MATCAP2 (microtubule associated tyrosine carboxypeptidase 2)
- MRPS24 (mitochondrial ribosomal protein S24)
- CFAP144P1 (CFAP144 pseudogene 1)
- PSMA2 (proteasome 20S subunit alpha 2)
- PGAM2 (phosphoglycerate mutase 2)
- NUDCD3 (NudC domain containing 3)
- DBNL (drebrin like)
- MYO1G (myosin IG)
- HERPUD2 (HERPUD family member 2)
- COA1 (cytochrome c oxidase assembly factor 1)
- FASTKD4 (FASTK mitochondrial RNA regulator 4)
- MYL7 (myosin light chain 7)
- RASA4CP (RAS p21 protein activator 4C, pseudogene)
- RAMP3 (receptor activity modifying protein 3)
- NPC1L1 (NPC1 like intracellular cholesterol transporter 1)
- POLM (DNA polymerase mu)
- LOC100506895
- DDX56 (DEAD-box helicase 56)
- ELMO1 (engulfment and cell motility 1)
- UBE2D4 (ubiquitin conjugating enzyme E2 D4)
- ANLN (anillin, actin binding protein)
- SNORA5C (small nucleolar RNA, H/ACA box 5C)
- MIR1200 (microRNA 1200)
- AOAH-IT1 (AOAH intronic transcript 1)
- MRPL32 (mitochondrial ribosomal protein L32)
- CAMK2B (calcium/calmodulin dependent protein kinase II beta)
- MIR3943 (microRNA 3943)
- GLI3 (GLI family zinc finger 3)
- AEBP1 (AE binding protein 1)
- TMED4 (transmembrane p24 trafficking protein 4)
- POLD2 (DNA polymerase delta 2, accessory subunit)
- SNORA5B (small nucleolar RNA, H/ACA box 5B)
- LINC00957 (long independently transcribed non-coding RNA 957)
- GCK (glucokinase)
- NACAD (NAC alpha domain containing)
- OGDH (oxoglutarate dehydrogenase)
- MIR4649 (microRNA 4649)
- VPS41 (VPS41 subunit of HOPS complex)
- AOAH (acyloxyacyl hydrolase)
- SPDYE1 (speedy/RINGO cell cycle regulator family member E1)
- POLR2J4 (RNA polymerase II subunit J4 (pseudogene))
- EEPD1 (endonuclease/exonuclease/phosphatase family domain containing 1)
- CCM2 (CCM2 scaffold protein)
- PPIA (peptidylprolyl isomerase A)
- IGFBP3 (insulin like growth factor binding protein 3)
- IGFBP1 (insulin like growth factor binding protein 1)
- PURB (purine rich element binding protein B)
- ZMIZ2 (zinc finger MIZ-type containing 2)
- POU6F2-AS1 (POU6F2 antisense RNA 1)
- H2AZ2 (H2A.Z variant histone 2)
- YAE1 (YAE1 maturation factor of ABCE1)
- ADCY1 (adenylate cyclase 1)
- POU6F2 (POU class 6 homeobox 2)
- CDK13 (cyclin dependent kinase 13)
- MPLKIP (M-phase specific PLK1 interacting protein)
- RALA (RAS like proto-oncogene A)
- SEPTIN7P2 (septin 7 pseudogene 2)
- LOC646999 (akirin 1 pseudogene)
- INHBA-AS1 (INHBA antisense RNA 1)
- INHBA (inhibin subunit beta A)
- CDC14C (cell division cycle 14C)
- VWC2 (von Willebrand factor C domain containing 2)
- FIGNL1 (fidgetin like 1)
- DDC (dopa decarboxylase)
- ZPBP (zona pellucida binding protein)
- IKZF1 (IKAROS family zinc finger 1)
- SPMIP7 (sperm microtubule inner protein 7)
- GRB10 (growth factor receptor bound protein 10)
- LOC100130849 (phosphorylase kinase catalytic subunit gamma 1 pseudogene)
- COBL (cordon-bleu WH2 repeat protein)
- MIR3147 (microRNA 3147)
- DKFZp434L192 (uncharacterized protein DKFZp434L192)
- GUSBP10 (GUSB pseudogene 10)
- ZNF716 (zinc finger protein 716)
- LOC650226 (ankyrin repeat domain containing 26 pseudogene)
- TES (testin LIM domain protein)
- TFEC (transcription factor EC)
- CAV2 (caveolin 2)
- MIR4283-1 (microRNA 4283-1)
- POM121L12 (POM121 transmembrane nucleoporin like 12)
- CHCHD2 (coiled-coil-helix-coiled-coil-helix domain containing 2)
- CAV1 (caveolin 1)
- PSPH (phosphoserine phosphatase)
- NUPR2 (nuclear protein 2, transcriptional regulator)
- SUMF2 (sulfatase modifying factor 2)
- CCT6A (chaperonin containing TCP1 subunit 6A)
- PHKG1 (phosphorylase kinase catalytic subunit gamma 1)
- SNORA15 (small nucleolar RNA, H/ACA box 15)
- ST7-AS1 (ST7 antisense RNA 1)
- MRPS17 (mitochondrial ribosomal protein S17)
- NIPSNAP2 (nipsnap homolog 2)
- ST7-OT4 (ST7 overlapping transcript 4)
- ST7 (suppression of tumorigenicity 7)
- ZNF713 (zinc finger protein 713)
- MET (MET proto-oncogene, receptor tyrosine kinase)
- CAPZA2 (capping actin protein of muscle Z-line subunit alpha 2)
- SEPTIN14 (septin 14)
- SNORA22 (small nucleolar RNA, H/ACA box 22)
- HPVC1
- VSTM2A (V-set and transmembrane domain containing 2A)
- VOPP1 (VOPP1 WW domain binding protein)
- SEC61G (SEC61 translocon subunit gamma)
- LANCL2 (LanC like glutathione S-transferase 2)
- EGFR-AS1 (EGFR antisense RNA 1)
- EGFR (epidermal growth factor receptor)
- SNORA25 (small nucleolar RNA, H/ACA box 25)
- TARP (TCR gamma alternate reading frame protein)
- TRGC2 (T cell receptor gamma constant 2)
- TRGV3 (T cell receptor gamma variable 3)
- LINC00265 (long independently transcribed non-coding RNA 265)
- LINC02902 (long independently transcribed non-coding RNA 2902)
- LINC00525 (long independently transcribed non-coding RNA 525)
- PKD1L1-AS1 (PKD1L1 antisense RNA 1)
- C7orf57 (chromosome 7 open reading frame 57)
- TNS3 (tensin 3)
- PKD1L1 (polycystin 1 like 1, transient receptor potential channel interacting)
- UPP1 (uridine phosphorylase 1)
- SUN3 (Sad1 and UNC84 domain containing 3)
- HUS1 (HUS1 checkpoint clamp component)
- SNORA9 (small nucleolar RNA, H/ACA box 9)
- ABCA13 (ATP binding cassette subfamily A member 13)
- ZNF479 (zinc finger protein 479)

Low copy number (17):
- PWRN2 (Prader-Willi region non-protein coding RNA 2)
- IFNA21 (interferon alpha 21)
- IFNA4 (interferon alpha 4)
- IFNA16 (interferon alpha 16)
- IFNA17 (interferon alpha 17)
- IFNA10 (interferon alpha 10)
- IFNA7 (interferon alpha 7)
- IFNA14 (interferon alpha 14)
- IFNA22P (interferon alpha 22, pseudogene)
- IFNA5 (interferon alpha 5)
- KLHL9 (kelch like family member 9)
- IFNA6 (interferon alpha 6)
- IFNA13 (interferon alpha 13)
- IFNA2 (interferon alpha 2)
- IFNA8 (interferon alpha 8)
- IFNA1 (interferon alpha 1)
- IFNE (interferon epsilon)

Set: CAL-54
